'de novo' pyrimidine nucleobase biosynthetic process
Mus musculus, Gene Ontology annotations

The chemical reactions and pathways resulting in the formation of pyrimidine nucleobases, 1,3-diazine, organic nitrogenous bases, beginning with the synthesis of a pyrimidine ring from simpler precursors.

Identifier: GO:0006207
Synonyms: 'de novo' pyrimidine base anabolism; 'de novo' pyrimidine base biosynthesis; 'de novo' pyrimidine base biosynthetic process; 'de novo' pyrimidine base formation; 'de novo' pyrimidine base synthesis
Parent terms: is a pyrimidine nucleobase biosynthetic process
Aspect: biological process
Evidence codes: IBA biological aspect of ancestor; IDA direct assay; IEA electronic annotation; ISO sequence orthology; ISS sequence or structural similarity

Genes annotated directly (8):
- Cad (carbamoyl-phosphate synthetase 2, aspartate transcarbamylase, and dihydroorotase): acts upstream of or within, ISO | involved in, IEA; ISS; IBA; ISO
- Cmpk1 (cytidine/uridine monophosphate kinase 1): involved in, IEA
- Cps1 (carbamoyl-phosphate synthetase 1): involved in, IEA
- Dhodh (dihydroorotate dehydrogenase): involved in, IEA; IBA; ISO
- Mtor (mechanistic target of rapamycin kinase): involved in, IDA PMID:23429704
- Shmt1 (serine hydroxymethyltransferase 1 (soluble)): involved in, IEA; ISO
- Tyms (thymidylate synthase): involved in, IEA; ISO
- Umps (uridine monophosphate synthetase): involved in, IEA
